Organism: Homo sapiens
Source: Enrichr library Elsevier Pathway Collection
Set type: genes taking part in a curated pathway
Resource: http://www.transgene.ru/disease-pathways/

Genes (24):
- AKT1 (AKT serine/threonine kinase 1)
- GRB2 (growth factor receptor bound protein 2)
- GSK3B (glycogen synthase kinase 3 beta)
- GYS2 (glycogen synthase 2)
- IDE (insulin degrading enzyme)
- INS (insulin)
- INSR (insulin receptor)
- IRS1 (insulin receptor substrate 1)
- IRS2 (insulin receptor substrate 2)
- MAP2K1 (mitogen-activated protein kinase kinase 1)
- MAPK1 (mitogen-activated protein kinase 1)
- PDPK1 (3-phosphoinositide dependent protein kinase 1)
- PPP1CC (protein phosphatase 1 catalytic subunit gamma)
- PRKCH (protein kinase C eta)
- PTEN (phosphatase and tensin homolog)
- RAF1 (Raf-1 proto-oncogene, serine/threonine kinase)
- RPS6KA3 (ribosomal protein S6 kinase A3)
- SHC1 (SHC adaptor protein 1)
- SLC2A1 (solute carrier family 2 member 1)
- SLC2A2 (solute carrier family 2 member 2)
- SLC2A4 (solute carrier family 2 member 4)
- SOS1 (SOS Ras/Rac guanine nucleotide exchange factor 1)
- TBC1D4 (TBC1 domain family member 4)
- UGP2 (UDP-glucose pyrophosphorylase 2)

Gene list: Insulin Influence on Glycogenesis
